ectodermal dysplasia 9
Homo sapiens, Alliance of Genome Resources disease annotations

A pure hair and nail ectodermal dysplasia that has material basis in homozygous or compound heterozygous mutation in the HOXC13 gene on chromosome 12q13.13.

Identifier: DOID:0111656
Synonyms: ECTD9; ectodermal dysplasia 9, hair/nail type; HOXC13-related disorder
Parent terms: is a autosomal recessive disease; is a pure hair and nail ectodermal dysplasia
Evidence codes: IAGP association of genotype and phenotype

Associated genes (1):
- HOXC13 (homeobox C13): implicated, IAGP
